Gene list: PMC7299312-pgen.1008601.s017.xlsx-Normal DM DE association-Unnamed 15 DMPK
Species: Homo sapiens
Database: Enrichr library Rummagene kinases
Study: PMC7299312
Set type: gene sets mined from supplementary tables of open-access papers
Resource: https://rummagene.com/

Genes (62):
- ABCA8 (ATP binding cassette subfamily A member 8)
- ANXA4 (annexin A4)
- ARAF (A-Raf proto-oncogene, serine/threonine kinase)
- ARG2 (arginase 2)
- ATP8A2 (ATPase phospholipid transporting 8A2)
- BCL2 (BCL2 apoptosis regulator)
- BIN1 (bridging integrator 1)
- BRF1 (BRF1 general transcription factor IIIB subunit)
- CALCR (calcitonin receptor)
- CAP2 (cyclase associated actin cytoskeleton regulatory protein 2)
- CARF (calcium responsive transcription factor)
- CCDC138 (coiled-coil domain containing 138)
- CCNT1 (cyclin T1)
- CDC73 (cell division cycle 73)
- CREM (cAMP responsive element modulator)
- DLGAP1 (DLG associated protein 1)
- DMTF1 (cyclin D binding myb like transcription factor 1)
- DNAH12 (dynein axonemal heavy chain 12)
- ELFN2 (extracellular leucine rich repeat and fibronectin type III domain containing 2)
- EPB42 (erythrocyte membrane protein band 4.2)
- ESR1 (estrogen receptor 1)
- FAM120C (family with sequence similarity 120 member C)
- FAM135B (family with sequence similarity 135 member B)
- HLTF (helicase like transcription factor)
- KCNMB3 (potassium calcium-activated channel subfamily M regulatory beta subunit 3)
- KCNQ5 (potassium voltage-gated channel subfamily Q member 5)
- LDOC1 (LDOC1 regulator of NFKB signaling)
- MAT2B (methionine adenosyltransferase 2 non-catalytic beta subunit)
- MC4R (melanocortin 4 receptor)
- MCF2 (MCF.2 cell line derived transforming sequence)
- MFSD1 (major facilitator superfamily domain containing 1)
- OIT3 (oncoprotein induced transcript 3)
- PC (pyruvate carboxylase)
- PCDHA10 (protocadherin alpha 10)
- PCDHGA11 (protocadherin gamma subfamily A, 11)
- PCDHGA12 (protocadherin gamma subfamily A, 12)
- PCDHGB2 (protocadherin gamma subfamily B, 2)
- PCDHGB7 (protocadherin gamma subfamily B, 7)
- PITX1 (paired like homeodomain 1)
- PLXNC1 (plexin C1)
- PRKG1 (protein kinase cGMP-dependent 1)
- PTBP3 (polypyrimidine tract binding protein 3)
- RHOT1 (ras homolog family member T1)
- RMDN3 (regulator of microtubule dynamics 3)
- RSBN1 (round spermatid basic protein 1)
- SAV1 (salvador family WW domain containing protein 1)
- SCMH1 (Scm polycomb group protein homolog 1)
- SLC25A3 (solute carrier family 25 member 3)
- SLC30A7 (solute carrier family 30 member 7)
- SLITRK6 (SLIT and NTRK like family member 6)
- SNX12 (sorting nexin 12)
- SUMF2 (sulfatase modifying factor 2)
- TCF3 (transcription factor 3)
- TFDP1 (transcription factor Dp-1)
- TFDP3 (transcription factor Dp family member 3)
- TMEM169 (transmembrane protein 169)
- TMEM232 (transmembrane protein 232)
- TMEM79 (transmembrane protein 79)
- TNFRSF4 (TNF receptor superfamily member 4)
- TOP2B (DNA topoisomerase II beta)
- TRA2B (transformer 2 beta homolog)
- UBR2 (ubiquitin protein ligase E3 component n-recognin 2)
